Organism: Canis lupus familiaris
Source: Gene Ontology annotations
Aspect: biological process
Evidence codes: IBA biological aspect of ancestor; IEA electronic annotation

Genes annotated directly (4):
- CREBBP (CREB binding protein): involved in, IEA
- MACROH2A1 (macroH2A.1 histone): involved in, IBA; IEA
- MACROH2A2 (macroH2A.2 histone): involved in, IBA; IEA
- NOP53 (NOP53 ribosome biogenesis factor): involved in, IEA

GO term: negative regulation of transcription of nucleolar large rRNA by RNA polymerase I
Any process that stops, prevents or reduces the frequency, rate or extent of transcription of nuclear large rRNA transcript mediated by RNA polymerase I.
Identifier: GO:1901837
Synonyms: down regulation of transcription of nuclear large rRNA transcript from RNA polymerase I promoter; down regulation of transcription of nuclear rRNA large Pol I transcript; down-regulation of transcription of nuclear large rRNA transcript from RNA polymerase I promoter; down-regulation of transcription of nuclear rRNA large Pol I transcript; downregulation of transcription of nuclear large rRNA transcript from RNA polymerase I promoter; downregulation of transcription of nuclear rRNA large Pol I transcript
Parent terms: is a negative regulation of transcription by RNA polymerase I; is a regulation of transcription of nucleolar large rRNA by RNA polymerase I
Regulates: negatively regulates nucleolar large rRNA transcription by RNA polymerase I
